METTL22 (Homo sapiens): relations recorded in curated interaction databases

METTL22 interacts with EXOSC1 (BioGRID) [PMID 23349634]; EXOSC2 (BioGRID) [PMID 23349634]; EXOSC8 (BioGRID) [PMID 23349634]; FOXK1 (BioGRID) [PMID 23349634]; GTF3C4 (BioGRID) [PMID 23349634]; HNRNPL (BioGRID) [PMID 24140279]; HSP90AA1 (BioGRID) [PMID 23349634]; HSP90AB1 (BioGRID) [PMID 23349634]; HSP90AB2P (BioGRID) [PMID 23349634]; HSPA1L (BioGRID) [PMID 23349634]; HSPA5 (BioGRID) [PMID 23349634]; HSPA8 (BioGRID) [PMID 23349634]; ILF2 (BioGRID) [PMID 24140279]; IMPDH1 (IntAct/BioGRID) [PMID 28514442, 33961781]; KIN (IntAct/BioGRID) [PMID 23349634, 24140279, 28514442, 33961781]; LRPPRC (BioGRID) [PMID 23349634]; PARP1 (BioGRID) [PMID 24140279]; RCN1 (BioGRID) [PMID 24140279]; RRAS (BioGRID) [PMID 33961781]; SF1 (BioGRID) [PMID 23349634]; TUBB2A (BioGRID) [PMID 23349634]; TUBB2B (BioGRID) [PMID 23349634]; TUBB3 (BioGRID) [PMID 23349634]; TUBB4A (BioGRID) [PMID 23349634]; XPO1 (BioGRID) [PMID 24140279].